Organism: Mus musculus (genes given as human orthologs)
Source: Harmonizome dataset Allen Brain Atlas Adult Mouse Brain Tissue Gene Expression Profiles
Set type: tissue
Association: gene-tissue associations by differential expression of gene across tissues
Measurement: gene expression by in situ hybridization

High expression (260):
LYPD1, SMOC1, RXRG, GRHL1, ACVR2A, SMPD4, FAM241B, AP5M1, GPRASP1, YIPF5, BCL2L2, BEX1, ILKAP, EIF4EBP2, EIF2B2, MEIG1, NR2F1, L2HGDH, NCAM2, KCTD6, INTS7, SERTM1, SSR3, MYH11, FEM1A,
OTULINL, GPS2, XPO7, POGLUT2, PLCZ1, HINFP, COL23A1, GINS3, CARM1, CHCHD6, NKAIN2, EGLN2, SORBS2, SWI5, ERLEC1, ZXDC, TCEAL9, PTBP3, PROZ, POMK, TNFAIP3, SSTR1, PEA15, CATSPERB, PRKCZ,
AUP1, GNPAT, CSRNP2, KCTD4, PSMB5, LHX2, CAMK2D, NOP16, SERP2, FBXL6, RTN1, MACIR, WDR13, TNFSF4, SLC2A3, XRCC6, AK5, YAP1, MACC1, FBXO6, RNF130, CRTC2, ARMC7, RCC1L, RAPGEF4,
ANKS4B, MAPK8IP2, TRH, IL27, ROR1, CNOT1, CCDC42, PTRH2, NFU1, TEX10, ACP3, RPS6KB1, POC1A, GABRA3, SAA1, KCNC4, CENPN, CDH13, ERC2, SLC30A3, PAK3, MOXD1, UCP2, SEC63, SHTN1,
INTS13, HBS1L, PLXND1, SLC16A14, NOL11, PRR12, IL2RG, SIX1, UBIAD1, PRR3, SHMT1, PPP2CA, TRAPPC6B, PTX3, RNF121, DIO3, COPS8, KCNV2, CPLX4, RAB27A, GMEB1, HRAS, TOMM6, SGCE, EIF2AK3,
NLE1, KRAS, DHX30, PTPN1, VPS4A, CPNE6, CHST1, SLC35A4, NEGR1, OXTR, GRXCR2, TRHR, TSPAN13, LSM12, PRPF39, SPPL3, EIF3C, IFT38, TXNDC9, RNF167, KLRG1, ITM2C, TCEAL5, ABHD16A, YIPF4,
KDELR1, FOXO1, ZNF226, TFDP1, PDCD4, HGF, TRPC4AP, CLSPN, RAB11FIP3, RNPEPL1, ZNF395, BRINP3, DNAJB11, NABP2, PDC, ZDHHC6, MRPS31, PODNL1, RNF2, TTC28, SF3A1, CCDC148, ASIC2, SNRNP27, LMAN2L,
TWSG1, NEDD8, RGL1, THRA, DPPA2, SLC17A4, DPY30, SDC3, TRMT5, CHMP2B, RASGEF1A, PRR15L, RPRM, FBXO45, PPP1R7, FBF1, MRPL27, A1CF, RMND1, SYN2, SHISA4, GATB, USP10, NMT2, MCEE,
CLDN19, RFX3, AP3M2, ZNF316, GPR162, EPB42, RAC1, ABCA8, FILIP1, NUCB2, TOP2B, FYCO1, KCNF1, GMIP, LY6H, MIP, USP16, RNF10, LANCL2, PFKFB4, ACTG1, ACTN4, FOXJ3, CRIM1, HPS1,
ZNF148, EEFSEC, ORMDL2, NUP43, SLC25A22, CPNE2, GCC2, BKGD, MDP1, PBX2, ATP2B4, HAUS8, AFG3L2, MTERF4, NXNL1, SLC52A2, ASCC2, HSD17B10, B3GNT4, TMEM247, NIFK, CYP8B1, HPCAL4, SLC4A10, ANKZF1,
ASTN1, LOC728637, GPR85, PTPN6, MPHOSPH6, CDRT4, RBM10, PPOX, CCDC169, PSAP

Low expression (447):
ENDOG, TIFA, ASB10, ICMT, ENPEP, LRCOL1, OR6K2, TRIM6-TRIM34, RAB44, SLC9B2, NR5A1, OR52B4, PDP2, NMRAL1, PTGER1, MTUS2, PGGHG, NDUFAF8, CLCA4, SETBP1, ITPR3, TRMU, GRM6, SLC13A2, RIPPLY2,
PCDHGB3, TMEM132C, ITFG2, SLC35E2B, NTN4, PIDD1, SEMA7A, IL5, CLEC5A, GFER, SBK3, KCNJ8, CCR6, EDN1, RTTN, SLC26A1, CD3G, CLDN22, PKP3, ALPI, CDR2L, PHIP, SLC26A5, FGF18, GSR,
SPESP1, CHCHD1, STK33, CCR4, ADAMTSL3, SLC38A2, SNX19, PAQR8, OCIAD1, ZNF251, PABPC4L, GRAMD2B, OXLD1, CIB3, PTPRM, SHCBP1, GOLPH3, CCDC120, G6PD, TANGO6, ZNF182, DIP2B, REG1B, CLUH, NR1H2,
KLK6, MCM8, CYP2R1, CARMIL1, HIVEP1, GAREM2, DENND5B, GP2, CHCHD3, TMEM250, ITGA8, RDH14, TOM1L2, PSAT1, C9orf50, LRRC71, PSMB9, LGI3, PKN3, TTBK2, PLA2G1B, REG3A, CRYBA2, TSC22D3, VIPR2,
PPP1R14A, CAVIN4, ZIC5, C14orf93, PLD1, OPALIN, MRPS11, HAS2, HDX, CLIC4, SLC25A39, INSL6, KIF13A, ZNF567, MTRFR, BEST1, CASP8AP2, NIF3L1, VWA8, NKAIN3, LCP2, ARHGEF10L, SCGN, PNN, ERMARD,
RIIAD1, FAM169A, PSEN2, CLDN11, LLPH, GOLIM4, MRGPRG, SUCLG1, CPEB2, NIPSNAP2, RAD50, TCIRG1, AMPD1, EPHB1, TNNT1, TAS2R10, SEC24A, PHLPP1, CAPN2, APOBEC4, CXXC4, FCN1, ZC4H2, INPP5A, UFSP2,
AWAT2, PCDHB8, KLHL9, COX5A, MSANTD3, SEPTIN7, AZIN2, PHACTR4, CHODL, KLC4, LPAR1, EGFLAM, CHCHD10, KCNK15, PTGDS, ANXA5, KRT32, ADAMTS7, PMP22, PTGER3, PDCD6IP, UGT8, GNB3, BRDT, MYO1D,
TMEM126B, TMEM192, GIP, DHDDS, COX7B, MYO1A, MVB12A, ZFP30, PRDX1, MUL1, DSCC1, PADI2, KIF5A, FAM163A, DNAJC5G, SORBS3, LOC101928991, NDUFAB1, NPC1, FFAR3, DUSP2, PAQR6, NDUFB5, SNRNP35, CXCL6,
TNFSF13B, PLBD2, CORO6, ONECUT1, TEKTL1, OR1L6, GOLGA4, DMP1, NOD1, RBM3, STARD5, DDIT3, FADS6, DNAJC11, FBXO33, UROD, SHROOM4, C9orf72, C1orf56, APLN, METRN, FNIP2, ZCCHC17, RBMS1, DEPTOR,
PCGF2, SFXN5, KLF1, CASP9, EOGT, RTN4IP1, SNX14, LRRC72, NUDT18, PDE1C, RNF13, MMEL1, PUS7L, SEPTIN4, IMMP2L, TPO, PLCXD2, GPR183, NFASC, TTF2, TMEM41B, GADD45B, AGTRAP, CNTRL, ENPP2,
DCAF8, RAB37, MAP4K2, FAF2, PAQR5, CCL1, KANK1, STIP1, LIMS1, SYT15, TSHB, MOV10L1, NLRP3, PARPBP, NRIP2, PI4K2A, FRYL, WNK1, IMPDH1, COL11A2, PCDHB11, DTWD2, CYP27A1, VAMP5, DCK,
STK36, CTSV, SLC16A3, GZMH, HCN3, KCNJ10, ING1, CHRDL1, PHF5A, OR10Q1, LYPLA1, RHOA, SGK1, SLC16A1, CCDC61, PIP5KL1, EIF1B, PLCB4, NUS1, ZDHHC16, TAOK2, CLDN12, ESYT1, OR10J5, GLB1L,
TLCD3B, ANKRD34B, B4GALT4, CCM2, RWDD4, AVL9, FGF17, ERI1, H1-6, LRRC8C, ACP6, SCRN2, CEACAM19, GXYLT1, BMX, ZCRB1, LOC102723899, ZDHHC9, ATRX, CCP110, OXA1L, PROM1, UNC5B, INTS12, GAB1,
NCOA4, CRYGS, TSPAN17, PAK4, DNAJC25, MIER1, PEX13, C1orf50, PLEKHG3, FA2H, UQCR10, ACADM, VSX2, NIPAL4, NUDCD1, PEX7, PDCD1, EMC8, RBM48, TUBB1, RINL, LRIG3, GATM, NSMAF, ASPA,
NUFIP2, CLPB, HCN4, HJV, SLCO1B3, FRMD4B, RASA4, ADAM11, CENPI, MITD1, WDR54, PIK3C2G, LPAR6, HJURP, CXCL3, LNPEP, ATG3, ZSCAN5B, COLEC11, HCN2, SIAH1, ARHGAP12, PLCL1, ADSS1, CLCN7,
CAVIN1, TREX2, HADHA, MAP4K4, MROH1, SMARCD2, LIN54, EPS15, FPR2, TRIM66, CSF1, N4BP3, MKRN3, SCN1A, COL27A1, PSMB1, FAM170B, MYO10, DMAC2L, LYNX1, COL18A1, FAM78B, ANGPT4, S100A4, VEGFB,
CNTN2, EDIL3, HELQ, ELOVL1, PALS2, MOG, PLEKHH1, PIK3CA, HVCN1, NLRC5, DEPDC5, JRKL, GBE1, MISO1, SMC6, ST8SIA1, NUP54, PSMB6, CMC1, DISP1, MCAM, DOCK11, OR13A1, ENPP6, GRIP2,
RNF152, CLASP2, FNBP1, SLC20A2, SPAST, PARD6A, RAB39B, ABCB9, ENPP4, TPST2, HADHB, RASL12, TTYH2, KCNA2, INTS11, TPRA1, RPRD1B, HMGXB4, CDH20, NR1D2, ATP5F1C, VWF

Gene list: ventropallial amygdalopiriform area
